Set: become
Species: Homo sapiens
Database: Harmonizome dataset GeneRIF Biological Term Annotations
Set type: biological term
Association: gene-biological term associations from literature-supported statements describing functions of genes
Measurement: association by literature curation

Genes (276):
SNX9, APC, VDAC3, ESR1, AGTR1, AKR1C2, PEBP1, ITGB2, CD86, KLF5, VASH1, LDLR, VEGFA, HP, MN1, KRT14, CAPN1, TARDBP, ICAM2, MAPT, CD47, BRAF, MAOB, YIPF3, EPCAM,
SQSTM1, CYP2E1, EGFR, SDC1, IFIH1, APOE, MYO5A, CLU, AR, FGF19, CHRNE, PRNP, PGR, HTT, FASLG, IL33, IDH1, CDKN2A, ACE, MKI67, F11R, TNFAIP3, RET, KNG1, LGMN,
XRCC1, HSPD1, ICAM1, PER2, CD34, CRTC1, CLDN4, YWHAQ, PADI4, ERCC1, MECP2, MT-ND4, BIRC3, IDH2, CALR, SSTR1, FOXO1, PAK2, KRT5, FOLH1, KCNE1, VHL, HLA-E, SPDEF, CEP192,
APOC2, IFNA1, KDR, LYVE1, ITGB3, ROCK1, MMP9, PINK1, NCAM1, PML, CSF1, HCRT, TACR2, TRAF3, EXT2, MIR145, TACSTD2, PRKN, PTK2, CDH1, KIT, GH1, MAGEC2, HIF1A, NPTX2,
CXCL12, CFH, EFNB2, ARG1, S100A9, MIR34A, PLK1, IL7, CDKN1A, AURKA, RHOA, TSC2, REPS2, NFKBIA, VEGFC, FHIT, TERT, SERPINE2, ATP2B4, LGALS13, GDF15, STAT3, FOLR1, TRPV1, PARP1,
GSTA1, CDR2, PDGFRB, TFAM, CLCA1, SERPINB5, EXT1, MTDH, RASSF1, C9orf72, E2F1, AGER, IGF2BP3, CTNNB1, SOD1, MIR126, CNN3, NOTCH1, KLK3, AKT1, ACKR1, LGALS1, MYC, BHLHE40, MUC5AC,
ZBTB7A, CD109, MARK4, CNNM2, BIRC5, SPP1, IFNG, WT1, SYNM, FN1, RAC1, PRDX4, AICDA, TRPM7, HMOX1, GFAP, P2RX4, MBL2, LTF, ALB, MSI1, PF4, HDAC3, IL6, IL27,
CXCL10, ITGB1, DKK1, CHUK, TMEM70, SULT1A1, SS18, CRYGD, CCR7, CALCA, HGF, MPL, TPPP, SRSF2, SIRT2, ATAT1, MIR214, OGT, BRCA1, SMAD3, IL10, NR1H3, CYP26B1, POSTN, ADH1C,
DDB2, MIR148A, TCF7L2, KIR2DL1, PAEP, FAS, TP53, SPG11, APAF1, TFRC, CFTR, PLG, ABCC4, TET2, DNMT1, BCL2, RIGI, HMGB1, APP, RB1, NHEJ1, ACKR3, LEP, NTN1, IL2,
AVP, BMP2, CLP1, MAPK1, MGP, ARNT, VDAC1, POMC, SGK1, CXCR4, ADH1B, HLA-A, CD80, TGFB1, PLD2, FADD, ERBB3, WDFY3, CD74, MUC1, SCARB1, ZDHHC11, VWF, CR2, B2M,
FTO, CDK5R1, PTGDS, ABCC2, SLC2A1, GHRL, PIK3R1, SAMHD1, SLC6A4, HSPBP1, TBXT, APOA2, AZGP1, GLP1R, FCGR2A, PIK3CA, AIRE, SLC34A2, NFKB1, CYP1A1, CDK5, NR1H4, MSH2, TNFSF9, MAGEA3,
CSF2
